Organism: Homo sapiens
Source: Gene Ontology annotations
Aspect: biological process
Evidence codes: IEA electronic annotation

Genes annotated directly: involved in, IEA (6):
GIT1, CADM1, ITGB3, OPHN1, SYNGAP1, RAPSN

Further genes annotated to more specific terms (10):
DLG1, PRICKLE1, DLG4, PPFIA2, TANC2, DLG3, ARF6, SHANK1, CSMD2, DLG2

GO term: maintenance of postsynaptic specialization structure
A process which maintains the organization and the arrangement of proteins in the presynaptic specialization.
Identifier: GO:0098880
Parent terms: is a postsynaptic density organization; is a maintenance of synapse structure
Child terms with annotated genes: maintenance of postsynaptic density structure (10)
